# Irregular menstruation

Organism: Homo sapiens
Source: Human Phenotype Ontology gene annotations

Abnormally high variation in the amount of time between periods.

Genes with this phenotype in their diseases (58):
- AIP (AHR interacting HSP90 co-chaperone): growth hormone secreting pituitary adenoma 1 (OMIM:102200); Prolactinoma (ORPHA:2965, very frequent)
- ALMS1 (ALMS1 centrosome and basal body associated protein): Alström syndrome (ORPHA:64, occasional); Alstrom syndrome (OMIM:203800)
- ARL6 (ARF like GTPase 6): Bardet-Biedl syndrome (ORPHA:110, occasional)
- ARMC5 (armadillo repeat containing 5): Cushing syndrome due to bilateral macronodular adrenocortical disease (ORPHA:189427, frequent)
- BBIP1 (BBSome interacting protein 1): Bardet-Biedl syndrome (ORPHA:110, occasional)
- BBS1 (Bardet-Biedl syndrome 1): Bardet-Biedl syndrome (ORPHA:110, occasional)
- BBS10 (Bardet-Biedl syndrome 10): Bardet-Biedl syndrome (ORPHA:110, occasional)
- BBS12 (Bardet-Biedl syndrome 12): Bardet-Biedl syndrome (ORPHA:110, occasional)
- BBS2 (Bardet-Biedl syndrome 2): Bardet-Biedl syndrome (ORPHA:110, occasional)
- BBS4 (Bardet-Biedl syndrome 4): Bardet-Biedl syndrome (ORPHA:110, occasional)
- BBS5 (Bardet-Biedl syndrome 5): Bardet-Biedl syndrome (ORPHA:110, occasional)
- BBS7 (Bardet-Biedl syndrome 7): Bardet-Biedl syndrome (ORPHA:110, occasional)
- BBS9 (Bardet-Biedl syndrome 9): Bardet-Biedl syndrome (ORPHA:110, occasional); Bardet-Biedl syndrome 9 (OMIM:615986, 1/1)
- C14orf39 (chromosome 14 open reading frame 39): premature ovarian failure 18 (OMIM:619203, 1/1)
- CDH23 (cadherin related 23): TSH-secreting pituitary adenoma (ORPHA:91347, frequent); Prolactinoma (ORPHA:2965, very frequent)
- CEP19 (centrosomal protein 19): Bardet-Biedl syndrome (ORPHA:110, occasional)
- CEP290 (centrosomal protein 290): Bardet-Biedl syndrome (ORPHA:110, occasional)
- CFAP418 (cilia and flagella associated protein 418): Bardet-Biedl syndrome (ORPHA:110, occasional)
- CIDEC (cell death inducing DFFA like effector c): CIDEC-related familial partial lipodystrophy (OMIM:615238, 1/1)
- CYP11B1 (cytochrome P450 family 11 subfamily B member 1): Congenital adrenal hyperplasia due to 11-beta-hydroxylase deficiency (ORPHA:90795, frequent)
- CYP17A1 (cytochrome P450 family 17 subfamily A member 1): Congenital adrenal hyperplasia due to 17-alpha-hydroxylase deficiency (ORPHA:90793, frequent)
- CYP19A1 (cytochrome P450 family 19 subfamily A member 1): Aromatase excess syndrome (ORPHA:178345, occasional)
- ERAL1 (Era like 12S mitochondrial rRNA chaperone 1): Perrault syndrome 6 (OMIM:617565)
- ERCC8 (ERCC excision repair 8, CSA ubiquitin ligase complex subunit): Cockayne syndrome type 1 (OMIM:216400)
- FANCM (FA complementation group M): primary ovarian insufficiency 15 (OMIM:618096, 2/2)
- FGFR3 (fibroblast growth factor receptor 3): severe achondroplasia-developmental delay-acanthosis nigricans syndrome (OMIM:616482, 1/4)
- FMR1 (fragile X messenger ribonucleoprotein 1): premature ovarian failure 1 (OMIM:311360)
- FOXL2 (forkhead box L2): blepharophimosis, ptosis, and epicanthus inversus syndrome (OMIM:110100)
- GNAS (GNAS complex locus): McCune-Albright syndrome (ORPHA:562, occasional); Cushing syndrome due to bilateral macronodular adrenocortical disease (ORPHA:189427, frequent)
- H6PD (hexose-6-phosphate dehydrogenase/glucose 1-dehydrogenase): Hyperandrogenism due to cortisone reductase deficiency (ORPHA:168588, frequent)
- HSD11B1 (hydroxysteroid 11-beta dehydrogenase 1): Hyperandrogenism due to cortisone reductase deficiency (ORPHA:168588, frequent)
- HSF2BP (heat shock transcription factor 2 binding protein): premature ovarian failure 19 (OMIM:619245, 3/3)
- IFT172 (intraflagellar transport 172): Bardet-Biedl syndrome (ORPHA:110, occasional)
- IFT27 (intraflagellar transport 27): Bardet-Biedl syndrome (ORPHA:110, occasional)
- IFT74 (intraflagellar transport 74): Bardet-Biedl syndrome (ORPHA:110, occasional)
- KDM1A (lysine demethylase 1A): Cushing syndrome due to bilateral macronodular adrenocortical disease (ORPHA:189427, frequent)
- LZTFL1 (leucine zipper transcription factor like 1): Bardet-Biedl syndrome (ORPHA:110, occasional)
- MEN1 (menin 1): Prolactinoma (ORPHA:2965, very frequent)
- MKKS (MKKS centrosomal shuttling protein): Bardet-Biedl syndrome (ORPHA:110, occasional)
- MKS1 (MKS transition zone complex subunit 1): Bardet-Biedl syndrome (ORPHA:110, occasional)
- NPHP1 (nephrocystin 1): Bardet-Biedl syndrome (ORPHA:110, occasional)
- NR3C1 (nuclear receptor subfamily 3 group C member 1): glucocorticoid resistance (OMIM:615962, 1/1)
- PDE4D (phosphodiesterase 4D): Acrodysostosis (ORPHA:950, occasional)
- PHKA2 (phosphorylase kinase regulatory subunit alpha 2): Glycogen storage disease due to liver phosphorylase kinase deficiency (ORPHA:264580, occasional)
- PHKB (phosphorylase kinase regulatory subunit beta): Glycogen storage disease due to liver and muscle phosphorylase kinase deficiency (ORPHA:79240, occasional)
- PHKG2 (phosphorylase kinase catalytic subunit gamma 2): Glycogen storage disease due to liver phosphorylase kinase deficiency (ORPHA:264580, occasional)
- PRKAR1A (protein kinase cAMP-dependent type I regulatory subunit alpha): Acrodysostosis (ORPHA:950, occasional); Acrodysostosis 1 with or without hormone resistance (OMIM:101800)
- PSMB8 (proteasome 20S subunit beta 8): proteasome-associated autoinflammatory syndrome 1 (OMIM:256040, 1/6)
- SCAPER (S-phase cyclin A associated protein in the ER): Bardet-Biedl syndrome (ORPHA:110, occasional)
- SCLT1 (sodium channel and clathrin linker 1): Bardet-Biedl syndrome (ORPHA:110, occasional)
- SDCCAG8 (SHH signaling and ciliogenesis regulator SDCCAG8): Bardet-Biedl syndrome (ORPHA:110, occasional)
- SETD2 (SET domain containing 2, histone lysine methyltransferase): Luscan-Lumish syndrome (OMIM:616831)
- SLC37A4 (solute carrier family 37 member 4): Glycogen storage disease due to glucose-6-phosphatase deficiency type Ib (ORPHA:79259, frequent)
- SOST (sclerostin): sclerosteosis 1 (OMIM:269500, 1/1)
- SPATA22 (spermatogenesis associated 22): Primary Ovarian Insufficiency 25 (OMIM:621002, 2/2)
- TRIM32 (tripartite motif containing 32): Bardet-Biedl syndrome (ORPHA:110, occasional)
- TTC8 (tetratricopeptide repeat domain 8): Bardet-Biedl syndrome (ORPHA:110, occasional)
- WDPCP (WD repeat containing planar cell polarity effector): Bardet-Biedl syndrome (ORPHA:110, occasional)

Identifier: HP:0000858
Synonyms: Irregular menses; Irregular periods; Menstrual irregularities; Menstrual irregularity
Parent terms: is a Abnormality of the menstrual cycle
